Organism: Homo sapiens
Source: Orphanet rare diseases and associated genes

Associated genes (1):
- TGFBI (transforming growth factor beta induced): disease-causing germline mutation(s), PMID:16652336

Disease: Epithelial basement membrane dystrophy
A rare corneal dystrophy characterized by thickened, redundant sheets of basement membrane extending into the corneal epithelium, as well as intraepithelial lacunae filled with cellular debris, together presenting as a pattern of ''maps'', ''dots'', and ''fingerprints'' on slit-lamp examination. Patients may be asymptomatic or present with recurrent episodes of painful corneal erosions with variable visual impairment, typically beginning after the age of thirty. The condition is bilateral and may be inherited in an autosomal dominant manner.
Identifier: ORPHA:98956
Parent terms: is a Genetic superficial corneal dystrophy; is a Superficial corneal dystrophy
